Alkaline phosphatase tissue-nonspecific (ALPL)
Therapeutic Target Database, successful target

Gene: ALPL
Synonyms: TNSALP; Liver/bone/kidney isozyme; Alkaline phosphatase, tissue-nonspecific isozyme; Alkaline phosphatase liver/bone/kidney isozyme; AP-TNAP
Class: Phosphoric monoester hydrolase
EC number: EC 3.1.3.1
Function: This isozyme plays a key role in skeletal mineralization by regulating levels of diphosphate (PPi).

Drugs by highest clinical status
Approved: Asfotase alfa (modulator); Levamisole (inhibitor)
Phase 2: DS-1211
Phase 1: ALXN1910; ALXN1850
